PMC3470785-NIHMS377161-supplement-3.pdf-273-ALX4 ALX4
Homo sapiens, Enrichr library Rummagene transcription factors

Study: PMC3470785
Set type: gene sets mined from supplementary tables of open-access papers
Resource: https://rummagene.com/

Genes (45):
SAV1, PSMA5, SF1, SNURF, PARM1, FEV, FOLR3, FOLR2, ARHGEF9, IFNL1, SNRPN, KIFC2, WBP1, CKAP2, IFNL3, KRTCAP2, CYP2F1, KIF1C, ETV1, ZDHHC15, CYP2F2P, DUS2, MAGEB2, ARL13B, PTPRH,
PDILT, IFNL2, PABIR1, MAPK1, MAGEB1, TBCC, FTSJ3, KRAS, TRPC4AP, HCN1, CACNA1G, TMEM41A, WDR35, SLC45A1, BICDL1, TRMT112, PHLDB1, STEAP4, MAGEB4, MRPL58
